Organism: Gallus gallus
Source: miRDB v6.0
Method: targets predicted by MirTarget, scored from 50 to 100; a score above 80 is most likely real

Predicted targets, score 80 to 90 (103):
ABCC5, ABHD17C, ACER2, ACSL6, ADAM22, ADRB2, AGAP1, ARNT2, BEGAIN, BTG2, CA5A, CADM2, CCR6, CDIN1, CELF4, CEP70, CHAC1, CNTRL, COL24A1, COL4A6, DCUN1D3, DISC1, DMD, EDN1, EPHA4,
ERCC6, FGF6, FIGNL2, FNIP2, FRMD4B, GALNT1, GAS7, GATM, GPCPD1, HDLBP, HOXB1, KDM3A, KLF9, KLHL9, LBH, LBR, LGR4, LMLN, MAP3K1, MAP4K3, MAP4K4, METTL4, MGAT4A, MPZL3, MYCN,
NECTIN3, NEXMIF, NGF, NOL4L, NRAS, ONECUT3, OSBPL3, PAPPA, PCGF3, PCTP, PDPR, PDZD11, PIGA, PLAGL2, PLCXD1, POGLUT1, PRKAR2A, PRPF38B, RAB38, RBMS1, RCN1, RNMT, SEC14L1, SEC24C, SEMA4G,
SHISA5, SLC10A7, SLC35D3, SLC6A1, SLF2, SMARCAD1, SOWAHA, STRBP, STXBP5, TASOR, TBKBP1, TLCD5D, TMED5, TMEM74, TPGS2, TRAM2, TSC22D2, TTC39B, UHRF1, UHRF2, USP38, USP47, VGLL3, WDFY2, WNK4,
ZC3H3, ZFYVE26, ZNF710

Predicted targets, score 90 to 100 (72):
ABCB9 ACER3 ACVR1C ADAMTS6 AGO4 AKAP6 ARID3C B3GNT7 BACH1 BCAT1 BZW1 CA7 CCNJ CDC34 COL1A2 COL3A1 COL4A1 COL4A2 CPEB1 DAGLA DCLRE1C DDX19 DLC1 DOT1L E2F5
ENTREP2 FGD6 FIGN GLRX5 GLT1D1 GNG5 GNPTAB GTF3C6 HAS2 IGDCC3 IGDCC4 IGF2BP2 IGF2BP3 IL13RA1 INTS6L ITGA4 KATNBL1 KIAA0753 KPNA5 LIN28B LRIG1 LRIG3 LSM11 MAPK4 NR6A1
ONECUT2 PBX3 PBX4 PLCXD2 PRTG PXDN SALL3 SALL4 SFMBT1 SLC26A9 STARD13 STK40 TGFBR1 TMEM65 TMPRSS2 TNFAIP2 UTRN VSTM5 WNT9B XKR6 YOD1 ZNF326

Transcript models since retired from RefSeq, score 80 or more (52):
- XM_003640569
- XM_004943633
- XM_015274715
- XM_015275834
- XM_015276045
- XM_015276224
- XM_015277823
- XM_015277824
- XM_015277857
- XM_015277955
- XM_015277959
- XM_015277961
- XM_015277962
- XM_015278277
- XM_015278278
- XM_015278518
- XM_015278520
- XM_015278625
- XM_015278653
- XM_015278743
- XM_015279699
- XM_015280344
- XM_015283627
- XM_015284306
- XM_015284307
- XM_015284308
- XM_015284510
- XM_015284511
- XM_015284587
- XM_015285550
- XM_015285551
- XM_015286042
- XM_015286929
- XM_015286930
- XM_015286931
- XM_015286932
- XM_015287788
- XM_015287789
- XM_015287791
- XM_015287792
- XM_015287794
- XM_015289203
- XM_015291495
- XM_015291907
- XM_015291913
- XM_015294823
- XM_015296458
- XM_015299708
- XM_015299865
- XM_015300265
- XM_015301620
- XM_422058

microRNA: gga-let-7b
